# mmu-miR-429-5p

Organism: Mus musculus
Source: DIANA-TarBase v9

Targets supported by HITS-CLIP (4):
Itpr1, Rpap1, Tollip, Tpra1

Targets supported by Luciferase Reporter Assay, qPCR (2):
Zeb1 Zeb2

Targets supported by Western Blot (1):
Tgfb1
